Organism: Mus musculus
Source: Mouse Genome Informatics, Mammalian Phenotype annotations of single-gene genotypes

Genes whose perturbation gives this phenotype (2):
- Grin1 (glutamate receptor, ionotropic, NMDA1 (zeta 1)): Grin1<tm1.1Phs>/Grin1<+> PMID:10729336
- hubb (hyper-unconjugated bilirubinemia): hubb/hubb PMID:10627055

Phenotype: abnormal maternal grooming
females show an anomaly in eliciting the cleaning or tactile stimulus level necessary to initiate nursing by offspring
Identifier: MP:0009327
Parent terms: is a abnormal maternal nurturing
